MRPS23
Homo sapiens, Enrichr library BioPlex 2017

Set type: proteins that physically interact with the named protein or belong to its complex
Resource: http://bioplex.hms.harvard.edu/

Genes (15):
ZNF331, ZNF324B, MRPS15, MRPS34, PPAN, TRA2A, E4F1, MRPS31, MRPS11, MRPS5, MRPS27, ZNF133, ZFC3H1, TRMT10B, MRPS2
